Organism: Mus musculus
Source: DIANA-TarBase v9

Targets supported by HITS-CLIP (809):
Abca1, Abca5, Abcc1, Abce1, Abtb3, AC115631.1, Acsl6, Actn1, Actn2, Actn3, Actr1b, Actr3, Adam9, Adcy7, Adrb2, Aebp2, Afap1, Aff1, Ago3, Ahctf1, Ahnak, Ahr, Ak1, Akap9, Akirin1,
Aldh18a1, Amotl1, Anapc1, Ankrd17, Ankrd28, Ankrd44, Ankrd50, Anxa2, Anxa6, Anxa8, Ap1ar, Ap1b1, Apc, Arf6, Arhgap12, Arhgap28, Arhgap42, Arhgef2, Arid4a, Arnt, Asb5, Ascc3, Ash1l, Atf6, Atf7ip,
Atg4c, Atp6v0d1, Atp6v1a, Atp6v1g1, Atrn, Atxn2, Azin1, B4galnt1, B4galt7, Bak1, Baz1a, Baz1b, Baz2a, Baz2b, Bcl2l2, Bclaf1, Bcor, Bicd2, Bin1, Birc6, Bltp1, Bltp2, Bmal1, Bmpr1a, Brd1,
Brd10, Brd2, Brix1, Brwd1, Btbd7, Bub1, C1qtnf3, C2cd2l, C2cd3, Cacna2d1, Cacnb1, Cacnb3, Calm1, Calu, Camsap2, Capn15, Carm1, Casc3, Casq2, Cavin1, Ccar1, Ccdc141, Ccm2, Ccndbp1, Ccnj,
Ccser2, Cct5, Cd81, Cdc34, Cdc37l1, Cdc40, Cdc42bpa, Cdc50a, Cdk5r1, Celf1, Cenpf, Cep170, Cep85l, Cers2, Cfap36, Cfdp1, Cggbp1, Chd1, Chd2, Chd3, Chd4, Chd7, Chic1, Chmp2a, Chrng,
Cic, Cited2, Clasp1, Clic5, Clpx, Clta, Cmpk1, Cnn2, Cnnm4, Cnot1, Cnot3, Cnp, Cnst, Col12a1, Col1a1, Col3a1, Col4a2, Col5a2, Col6a3, Col8a1, Colec12, Copb1, Cope, Cops7a, Coq5,
Cox6a1, Cpe, Cped1, Cpne3, Creb5, Crk, Crnkl1, Cryab, Csde1, Cse1l, Csnk2a2, Cspg4, Csrnp1, Csrp2, Ctnnd1, Ctns, Ctr9, Cul5, Cxxc5, Cyld, Cyrib, Dars1, Dazap2, Dcaf10, Dcbld1,
Dclk1, Dcp1a, Dctn2, Ddah2, Ddhd1, Ddi2, Ddx3x, Ddx3y, Ddx6, Dgcr8, Dhx30, Dhx9, Dio2, Dip2b, Dlat, Dlgap4, Dlx3, Dnajb1, Dnajc5, Dnal1, Dnttip2, Dolpp1, Dpy19l3, Dse, Dst,
Dstyk, Dusp10, Dusp16, Dync1li1, Dync1li2, Dyrk1a, E130308A19Rik, E2f2, Ebf3, Eda2r, Eea1, Efna4, Eftud2, Eif1b, Eif2s2, Eif3a, Eif3e, Eif3l, Eif4b, Eif4g2, Eif4g3, Eif5b, Elf4, Elmo2, Elovl5,
Elp5, Enc1, Epb41l2, Epc2, Epg5, Ephb3, Eprs1, Esco1, Ets2, Exoc2, Ext2, Ezh2, Fam114a1, Fam117b, Fam171a1, Fam193b, Fam222b, Fat1, Fbxo30, Fbxw9, Fech, Fgfr1, Filip1, Fkbp10, Fkbp9,
Flii, Flnc, Fndc3a, Fnip1, Foxc1, Foxc2, Foxj3, Foxo3, Foxp1, Foxp4, Frmd4a, Frmpd1, Frs2, Fscn1, Gabpb1, Gadd45gip1, Gapvd1, Garre1, Gba2, Gch1, Gdi2, Gigyf2, Gnaq, Gnas, Gnb1,
Golga4, Golm2, Gpatch8, Gpbp1l1, Gpsm2, Grk6, Gsn, Gss, Gtf2f1, Gtf2h1, Gtf2ird1, Hadh, Hectd4, Helz, Herc1, Hira, Hmg20b, Hmgxb3, Hnrnpa2b1, Hnrnpk, Hr, Hsd17b10, Hsp90aa1, Hspa4, Hspa4l,
Hspa9, Hspg2, Htatsf1, Huwe1, Ice1, Idh2, Ift81, Igf1r, Ikzf5, Il6st, Inafm2, Ino80e, Inpp1, Ints13, Ints14, Ints2, Ip6k1, Ipo8, Ist1, Itga6, Itgav, Itgb1, Itsn2, Ivns1abp, Jarid2,
Jmjd1c, Kansl3, Kat6a, Kbtbd11, Kdm3b, Kdm5a, Kdm5b, Kdm6a, Kif2a, Kif5b, Kin, Klf6, Klhdc8a, Klhl24, Klhl31, Klhl42, Kmt2a, Kmt2c, Kmt2e, Krtcap2, Large1, Larp4, Lats2, Lclat1, Ldb1,
Leo1, Lhfpl6, Lhx9, Lig3, Lmo7, Lmod2, Lnx2, Lrba, Lrch4, Lrp1, Lrp12, Lrpap1, Lrpprc, Lrrc59, Lrrc8d, Lrrcc1, Lrrfip1, Lta4h, Lyst, Macf1, Magt1, Man2b1, Map1a, Map3k11, Map3k4,
Map3k7, Map4, Map4k4, Mapre1, Marf1, Matn2, Mbd5, Mcm3ap, Mdn1, Mecom, Med7, Megf10, Mettl14, Mettl5, Mfsd2a, Mga, Mia2, Mib1, Mib2, Mob1a, Mob1b, Mob3a, Mon2, Morc3, Mphosph9,
Mreg, Mrpl3, Mrps6, Mrs2, Msh6, Mtf2, Mtfr1l, Mtmr4, Mvp, Myadm, Myc, Mycl, Mydgf, Myh10, Mylpf, Myo10, Myo18a, Myo9b, Myom2, Myorg, Mysm1, N4bp1, Naa60, Nacc2, Nampt,
Nbeal1, Ncbp1, Ncor2, Ncs1, Nedd4, Nemf, Neo1, Nes, Nfat5, Nfx1, Ngdn, Niban2, Nid1, Nisch, Nme7, Nmt1, Noc3l, Nod1, Nop14, Notch2, Npepps, Nploc4, Nptx1, Nr1d1, Nr3c1,
Nradd, Nras, Nrbp1, Nrde2, Nsd1, Nsd3, Nthl1, Nucb1, Nudcd2, Nufip2, Nup160, Nup205, Nus1, Obsl1, Ogdh, Omd, Orc5, Osbp, Osbpl8, Osbpl9, Otud7b, Oxct1, P2rx4, Pa2g4, Paics,
Paip2, Pald1, Pank3, Papola, Parg, Pbrm1, Pcca, Pcdhga12, Pcm1, Pcnt, Pde4dip, Pds5b, Pelp1, Pex13, Pgam2, Pgm3, Pgrmc1, Phf12, Phf20l1, Phtf2, Pi4k2a, Pigf, Pik3r1, Pip4k2b, Pisd,
Pja2, Pkd1, Pkn2, Plec, Plekha3, Plod2, Plpp2, Plxnd1, Pmp22, Polr3b, Postn, Pot1a, Ppargc1b, Ppfia4, Ppfibp1, Ppp2cb, Ppp2r1a, Ppp2r3c, Ppp3cb, Prdx6, Prelid1, Prkci, Prpf40a, Prpf8, Prrc2b,
Prrc2c, Prrx1, Prune2, Psap, Psip1, Psmc1, Psme4, Ptbp3, Ptdss1, Ptpn11, Ptpn12, Ptpn3, Ptpn9, Ptpra, Ptprg, Ptprk, Pum1, Pum2, Pycr1, Qars1, Rab11a, Rab21, Rabgap1, Rad21, Rala,
Ralgapb, Ranbp2, Rap2c, Rapgef1, Rapgef2, Raph1, Rasa1, Rasa3, Rassf8, Rbbp6, Rbbp7, Rbm15, Rbm15b, Rbm17, Rbmx, Rest, Rfx7, Rhbdl3, Ric1, Rimoc1, Rnf103, Rnf115, Rnf145, Rnf19b, Rnf213,
Rnf216, Rnft1, Rpgrip1l, Rps26, Rps6ka3, Rreb1, Rrp12, Rrp8, Rspry1, Rsrc2, Rsrp1, Ryr1, Samd8, Sap130, Satb2, Scaf4, Scfd1, Scn4a, Scn5a, Scoc, Scrib, Scyl3, Sdcbp, Sec23a, Sec23b,
Sec61b, Sec62, Sec63, Selenof, Senp1, Septin8, Sesn3, Sfxn1, Sfxn3, Sgcb, Sgk1, Sgms2, Simc1, Siral2, Slc12a4, Slc23a2, Slc25a13, Slc25a33, Slc31a1, Slc38a10, Slc39a9, Slc44a2, Slc49a3, Slc4a7, Slc6a6,
Slc8a1, Slc9d1, Smap1, Smarcc1, Smarcd1, Smc1a, Smc3, Smc4, Snai2, Snap23, Snd1, Snf8, Snip1, Snrnp200, Snx30, Sobp, Socs2, Socs3, Socs5, Sorbs1, Spast, Sptssa, Spty2d1, Sqle, Srcap,
Srpk1, Srpk2, Srsf5, Ss18l1, Stard7, Stat3, Stau1, Stim2, Stk3, Ston1, Strn3, Sun1, Supt6, Sv2a, Syf2, Taf1, Taf5, Taok1, Tapbp, Tardbp, Tax1bp1, Tbl1xr1, Tcerg1, Tcf4, Tcp1,
Tdrd7, Tent4b, Tent5a, Tet2, Tfrc, Tgfbr1, Tgm2, Thbs1, Thbs2, Thoc1, Tia1, Timp3, Tle3, Tln1, Tln2, Tm2d3, Tm4sf1, Tmem167, Tmem170b, Tmem260, Tmem263, Tmem59, Tnni1, Tnpo2, Tnpo3,
Tnrc18, Tnrc6a, Tnrc6b, Tnrc6c, Tns1, Tns2, Topors, Tpd52l2, Tpm2, Tpm4, Tpp2, Trak2, Tram2, Trap1, Trim23, Trim28, Trim33, Trip11, Trir, Trmt1, Trrap, Tspan17, Tssc4, Tstd2, Ttbk2,
Ttc17, Ttn, Ttpal, Tubb5, Txn2, Txndc9, Txnl1, Uba1, Uba6, Ube2e1, Ube2e3, Ube2j1, Ube2k, Ube2q1, Ube2q2, Ube4a, Ubxn7, Uck2, Ufd1, Ugcg, Ulk1, Usf3, Usp10, Usp14, Usp22,
Usp24, Usp28, Usp33, Usp34, Usp40, Usp7, Utp14b, Utp20, Utrn, Vamp2, Vav3, Vcl, Virma, Vps26c, Vps4b, Vps54, Wapl, Wasf2, Washc4, Wdfy2, Wdfy3, Wdr1, Wdr35, Wdr43, Wipf2,
Wls, Wwp1, Xab2, Xirp1, Xpnpep1, Xpo4, Xpo6, Xrcc5, Ylpm1, Zbtb10, Zbtb20, Zbtb35, Zbtb4, Zbtb7a, Zc3h14, Zc3h7a, Zc3h7b, Zeb1, Zfc3h1, Zfhx3, Zfhx4, Zfp292, Zfp35, Zfp629, Zfp644,
Zfp697, Zfyve16, Zhx1, Zmiz1, Zmpste24, Zmym5, Znhit2, Zyx, Zzz3

microRNA: mmu-miR-133a-3p
